Gene list: PMC4454074-srep10806-s1.pdf-17-ABL2 ABL2
Species: Homo sapiens
Database: Enrichr library Rummagene kinases
Study: PMC4454074
Set type: gene sets mined from supplementary tables of open-access papers
Resource: https://rummagene.com/

Genes (24):
ARID5B, ACSF3, BCL2, CCDC171, ARHGAP25, CAND1, ARPP21, METTL25, ARIH1, R3HDM4, ACTA2, ACLY, BIN3, BIN1, AHR, ARID1B, ALKBH6, BABAM2, CACNA1D, ATF7IP, AUTS2, BCAT1, ACACA, CASKIN2
